# macromolecule localization

Organism: Mus musculus
Source: miEAA, miRPathDB GO Biological process mature

microRNAs (9):
- mmu-miR-133b-3p
- mmu-miR-135a-5p
- mmu-miR-135b-5p
- mmu-miR-1a-3p
- mmu-miR-206-3p
- mmu-miR-3080-3p
- mmu-miR-511-5p
- mmu-miR-532-5p
- mmu-miR-615-5p
